Organism: Bos taurus
Source: Gene Ontology annotations
Aspect: molecular function
Evidence codes: IEA electronic annotation

Genes annotated directly (1):
- ECHS1: enables, IEA

GO term: (2E)-butenoyl-CoA hydratase activity
Catalysis of the reaction: 3-hydroxybutanoyl-CoA = (2E)-butenoyl-CoA + H2O. (2E)-butenoyl-CoA is also known as crotonoyl-CoA.
Identifier: GO:0120092
Synonyms: crotonyl-CoA hydratase activity
Parent terms: is a 3-hydroxyacyl-CoA dehydratase activity
